Organism: Mus musculus
Source: Enrichr library MGI Mammalian Phenotype 2017
Set type: genes associated with a phenotype

Genes (17):
- Abca5 (ATP-binding cassette, sub-family A member 5)
- Ap1g1 (adaptor protein complex AP-1, gamma 1 subunit)
- Atcay (ATCAY kinesin light chain interacting caytaxin)
- Cga (glycoprotein hormones, alpha subunit)
- Duox2 (dual oxidase 2)
- Lhx3 (LIM homeobox protein 3)
- Manba (mannosidase, beta A, lysosomal)
- Marveld2 (MARVEL (membrane-associating) domain containing 2)
- Nkx2-1 (NK2 homeobox 1)
- Runx2 (runt related transcription factor 2)
- Slc26a4 (solute carrier family 26, member 4)
- Tg (thyroglobulin)
- Thra (thyroid hormone receptor alpha)
- Thrb (thyroid hormone receptor beta)
- Tpo (thyroid peroxidase)
- Tshr (thyroid stimulating hormone receptor)
- Wfs1 (wolframin ER transmembrane glycoprotein)

Set: MP:0004696 abnormal thyroid follicle morphology
